# spinocerebellar ataxia 5

Organism: Xenopus laevis
Source: Alliance of Genome Resources disease annotations
Evidence codes: IEA electronic annotation

An autosomal dominant cerebellar ataxia that is characterized by the early-onset of cerebellar signs and eye movement abnormalities with a very slow disease progression, and has material basis in mutation in the SPTBN2 gene.

Associated genes (2):
- sptbn2.L (spectrin, beta, non-erythrocytic 2 L homeolog): implicated via orthology, IEA based on SPTBN2 (Hsa)
- sptbn2.S (spectrin, beta, non-erythrocytic 2 S homeolog): implicated via orthology, IEA based on SPTBN2 (Hsa)

Identifier: DOID:0050882
Synonyms: SCA5; spinocerebellar ataxia type 5
Parent terms: is a autosomal dominant cerebellar ataxia
